nephrotic syndrome type 7
Xenopus laevis, Alliance of Genome Resources disease annotations

A familial nephrotic syndrome characterized by onset in the first decade of life of progressive renal disease with proteinuria and membranoproliferative glomerulonephritis that has material basis in homozygous or compound heterozygous mutation in the DGKE gene on chromosome 17q22.

Identifier: DOID:0080388
Synonyms: Ig-mediated membranoproliferative glomerulonephritis; Ig-mediated MPGN; immunoglobulin-mediated membranoproliferative glomerulonephritis; immunoglobulin-mediated MPGN; nephrotic syndrome type 7, with membranoproliferative glomerulonephritis; NPHS7
Parent terms: is a autosomal recessive disease; is a familial nephrotic syndrome; is a membranoproliferative glomerulonephritis
Evidence codes: IEA electronic annotation

Associated genes (2):
- dgke.L (diacylglycerol kinase epsilon L homeolog): implicated via orthology, IEA based on DGKE (Hsa)
- dgke.S (diacylglycerol kinase epsilon S homeolog): implicated via orthology, IEA based on DGKE (Hsa)
